# PMC2374452__F5

Organism: Homo sapiens
Source: Harmonizome dataset PFOCR Pathway Figure Associations 2024
Set type: pathway
Association: protein-pathway associations extracted from figures in published literature
Measurement: association by literature curation

Molecular pathways of rheumatoid arthritis-related cartilage destruction as reflected by the in vitro model (Pathway Figure Optical Character Recognition, )

Genes (12):
CCR2, CCR6, COMP, CR2, CXCL1, CXCL2, CXCL3, CXCR4, MMP10, MMP12, SMS, THBS2

Study: PMC2374452
Link: https://pfocr.wikipathways.org/figures/PMC2374452__F5.html
